# bacterial-type flagellum basal body, distal rod, P ring

Organism: Pseudomonas aeruginosa PAO1
Source: Gene Ontology annotations
Aspect: cellular component
Evidence codes: IBA biological aspect of ancestor; IEA electronic annotation

One of the rings of the bacterial-type flagellar basal body; anchors the basal body to the peptidoglycan layer.

Genes annotated directly (1):
- flgI (flagellar basal body P-ring protein): is active in, IBA | located in, IEA

Identifier: GO:0009428
Synonyms: flagellin-based flagellum basal body, distal rod, P ring
Parent terms: is a cellular anatomical structure; part of bacterial-type flagellum basal body, distal rod
